Organism: Mus musculus
Source: DIANA-TarBase v9

Targets supported by HITS-CLIP (33):
Ube2o, Fem1c, Myh9, Cldnd1, Nipal4, Kdm3a, Adora2b, Ergic2, Dyrk1a, Dhx57, Arhgap21, Abl1, Top2a, Ssh2, Ikzf4, Chd8, Nup98, Npepps, Zfp280b, Fbxl20, Trabd, Rngtt, Numbl, Zfp280c, Pdcd4,
Ccnd2, Marchf8, Ilkap, Cflar, Cad, Satb1, Nid1, Prrc2c

microRNA: mmu-miR-7646-5p
